PMC3188957__F4
Homo sapiens, Harmonizome dataset PFOCR Pathway Figure Associations 2023

Highest confidence network of genes influenced by CLOCK knockdown (Pathway Figure Optical Character Recognition, )

Study: PMC3188957
Link: https://pfocr.wikipathways.org/figures/PMC3188957__F4.html
Set type: pathway

Genes (9):
ANTXR1, CD36, CHGA, MGAT3, MIF, S100P, UGT2B10, UGT2B15, UGT2B17
